sugar-sensing neuron of prothoracic leg tarsal taste bristle 5b
Drosophila melanogaster, FlyBase phenotype annotations (phenotypic class, or the anatomical structure affected)

Sensory neuron that has a dendrite in the prothoracic leg tarsal taste bristle 5b and is capable of detecting sweet stimuli (Ling et al., 2014). It expresses Gr5a, Gr64c and Gr64e in addition to the core receptors expressed by sugar-sensing neurons of the leg and the sensillum it innervates can detect the sugars fructose, glucose, maltose, maltotriose, palatinose, sucrose and trehalose (Ling et al., 2014). It does not ascend to the brain (Kwon et al., 2014).

Identifier: FBbt:00048219
Parent terms: is a sugar-sensing neuron of the leg; is a prothoracic leg taste bristle segmental tarsal chemosensory neuron

Genes whose perturbation gives this phenotype (1):
- Gr64a (Gustatory receptor 64a): Gr64a<GAL4> PMID:25984594
